# glycosylceramide flippase activity

Organism: Canis lupus familiaris
Source: Gene Ontology annotations
Aspect: molecular function
Evidence codes: IEA electronic annotation

Catalysis of the movement of glycosylceramide from the exoplasmic to the cytosolic leaflet of a membrane, using energy from the hydrolysis of ATP. Glycosylceramides are ceramides containing a functional group derived from a sugar.

Genes annotated directly (3):
- ATP10D (ATPase phospholipid transporting 10D (putative)): enables, IEA
- ATP10A (ATPase phospholipid transporting 10A (putative)): enables, IEA
- ATP10B (ATPase phospholipid transporting 10B (putative)): enables, IEA

Identifier: GO:0140351
Synonyms: glycoceramide flippase activity; glycosylceramide flippase activity (exoplasmic to cytosolic leaflet)
Parent terms: is a sphingolipid intramembrane carrier activity; is a flippase activity
